Organism: Homo sapiens
Source: HGNC gene groups

Members (10):
DGKA, DGKB, DGKD, DGKE, DGKG, DGKH, DGKI, DGKK, DGKQ, DGKZ

Gene group: Diacylglycerol kinases (DGK)
Diacylglycerol kinase (DGK or DAGK) is a family of enzymes that catalyzes the conversion of diacylglycerol (DAG) to phosphatidic acid (PA) utilizing ATP as a source of the phosphate. In non-stimulated cells, DGK activity is low allowing DAG to be used for glycerophospholipid biosynthesis but on receptor activation of the phosphoinositide pathway, DGK activity increases driving the conversion of DAG to PA. As both lipids are thought to function as bioactive lipid signaling molecules with distinct cellular targets, DGK therefore occupies an important position, effectively serving as a switch by terminating the signalling of one lipid while simultaneously activating signalling by another.   In bacteria, DGK is very small (13 to 15 kD) membrane protein which seems to contain three transmembrane domains. The best conserved region is a stretch of 12 residues which are located in a cytoplasmic loop between the second and third transmembrane domains. Some Gram-positive bacteria also encode a soluble diacylglycerol kinase capable of reintroducing DAG into the phospholipid biosynthesis pathway. DAG accumulates in Gram-positive bacteria as a result of the transfer of glycerol-1-phosphate moieties from phosphatidylglycerol to lipotechoic acid. References: PMID:23531532.
Identifier: HGNC group 1178
